# nuclear periphery

Organism: Macaca mulatta
Source: Gene Ontology annotations
Aspect: cellular component
Evidence codes: IBA biological aspect of ancestor; IEA electronic annotation; ISS sequence or structural similarity

The portion of the nuclear lumen proximal to the inner nuclear membrane.

Genes annotated directly (3):
- ANAPC4 (anaphase promoting complex subunit 4): is active in, IBA | located in, IEA
- FANCE (FA complementation group E): is active in, IEA
- MSX1 (msh homeobox 1): is active in, IEA; ISS

Genes annotated directly: located in, IEA (10):
- LMNB1 (lamin B1)
- NUP107 (nucleoporin 107)
- TPR (translocated promoter region, nuclear basket protein)
- NUP93 (nucleoporin 93)
- PIAS1 (protein inhibitor of activated STAT 1)
- NUP153 (nucleoporin 153)
- ATF4 (activating transcription factor 4)
- MAP2 (microtubule associated protein 2)
- NUP205 (nucleoporin 205)
- NUP98 (nucleoporin 98 and 96 precursor)

Further genes annotated to more specific terms (11):
- EIF6 (eukaryotic translation initiation factor 6)
- FAM111B (FAM111 trypsin like peptidase B)
- HLCS (holocarboxylase synthetase)
- LBR (lamin B receptor)
- LMNA (lamin A/C)
- LMNB2 (lamin B2)
- LMNTD2 (lamin tail domain containing 2)
- NARF (nuclear prelamin A recognition factor)
- PCNA (proliferating cell nuclear antigen)
- RNF220 (ring finger protein 220)
- SUV39H1 (SUV39H1 histone lysine methyltransferase)

Identifier: GO:0034399
Parent terms: is a cellular anatomical structure; part of nuclear lumen
Child terms with annotated genes: nuclear lamina (12)
